Organism: Danio rerio
Source: Gene Ontology annotations
Aspect: biological process
Evidence codes: IMP mutant phenotype

Genes annotated directly (1):
- axin1 (axin 1): acts upstream of or within, IMP PMID:9007240

Further genes annotated to more specific terms (4):
- foxh1 (forkhead box H1)
- rax (retina and anterior neural fold homeobox)
- tdgf1 (teratocarcinoma-derived growth factor 1)
- wnt11f2 (wnt 11, family member 2)

GO term: lens placode formation
The initial developmental process that will lead to the formation of an eye.
Identifier: GO:0001743
Parent terms: is a ectodermal placode formation; part of embryonic morphogenesis
Child terms with annotated genes: lens placode formation involved in camera-type eye formation (4)
